Compound: PF-06663195
Species: Homo sapiens
Database: Probes & Drugs

Targets (4):
- BACE1 (beta-secretase 1): biochemical pActivity 7.82; cellular pActivity 7.27
- CTSD (cathepsin D): biochemical pActivity 5.1
- CYP2D6 (cytochrome P450 family 2 subfamily D member 6 (gene/pseudogene)): biochemical pActivity 4.52
- KCNH2 (potassium voltage-gated channel subfamily H member 2): cellular pActivity 5.0
